# protein targeting to peroxisome

Organism: Rattus norvegicus
Source: Gene Ontology annotations
Aspect: biological process
Evidence codes: IBA biological aspect of ancestor; IEA electronic annotation; ISO sequence orthology; ISS sequence or structural similarity

The process of directing proteins towards the peroxisome, usually using signals contained within the protein.

Genes annotated directly (9):
- Hacl1 (2-hydroxyacyl-CoA lyase 1): involved in, ISS; ISO
- Lonp2 (lon peptidase 2, peroxisomal): involved in, IBA; IEA; ISO
- Pex1 (peroxisomal biogenesis factor 1): involved in, IEA; ISO
- Pex16 (peroxisomal biogenesis factor 16): involved in, IEA; ISO
- Pex19 (peroxisomal biogenesis factor 19): involved in, ISO
- Pex5 (peroxisomal biogenesis factor 5): involved in, ISO
- Pex6 (peroxisomal biogenesis factor 6): involved in, IEA; ISO
- Pex7 (peroxisomal biogenesis factor 7): acts upstream of or within, ISO
- Zfand6 (zinc finger AN1-type containing 6): involved in, ISS; IBA; ISO

Identifier: GO:0006625
Synonyms: protein-peroxisome targeting
Parent terms: is a protein targeting; is a establishment of protein localization to peroxisome
